GO term: embryonic limb morphogenesis
Species: Sus scrofa
Database: Gene Ontology annotations
Description: The process, occurring in the embryo, by which the anatomical structures of the limb are generated and organized. A limb is an appendage of an animal used for locomotion or grasping.
Identifier: GO:0030326
Parent terms: is a limb morphogenesis; is a embryonic appendage morphogenesis
Child terms with annotated genes: embryonic forelimb morphogenesis (5); embryonic hindlimb morphogenesis (4); embryonic skeletal limb joint morphogenesis (2); embryonic digit morphogenesis (11)
Aspect: biological process
Evidence codes: IEA electronic annotation

Genes annotated directly (3):
- PRICKLE1 (prickle planar cell polarity protein 1): involved in, IEA
- SP9 (Sp9 transcription factor): involved in, IEA
- TBX5 (T-box transcription factor 5): involved in, IEA

Further genes annotated to more specific terms (15):
- CACNA1C (calcium voltage-gated channel subunit alpha1 C)
- CTNNB1 (catenin beta 1)
- ECE1 (endothelin converting enzyme 1)
- INTU (inturned planar cell polarity protein)
- MAP3K20 (mitogen-activated protein kinase kinase kinase 20)
- MSX1 (msh homeobox 1)
- NIPBL (NIPBL cohesin loading factor)
- OSR1 (odd-skipped related transcription factor 1)
- SALL1 (spalt like transcription factor 1)
- SHH (sonic hedgehog signaling molecule)
- SMAD4 (SMAD family member 4)
- TBX4 (T-box transcription factor 4)
- TMEM107 (transmembrane protein 107)
- TWIST1 (twist family bHLH transcription factor 1)
- WNT7A (Wnt family member 7A)
